Organism: Homo sapiens
Source: Harmonizome dataset GO Cellular Component Annotations 2023
Set type: cellular component
Association: gene-cellular component associations from curated gene annotations
Measurement: association by literature curation

Genes (58):
APOA1, APOE, ARRDC1, ARRDC4, ATP1A1, ATP1A2, ATP1A3, ATP1B1, ATP2B3, C8B, CBR1, CD9, CLTC, COL12A1, COL6A2, COL6A3, CTSF, DNAJC3, E2F1, EDIL3, EFEMP2, F5, FBLN2, FGA, FGB,
GNAI2, GNB1, GPM6A, GRIA4, HAS2, HEXD, IFT172, ITGB2, LFNG, MAN1B1, MFGE8, MGAT1, NOL3, OGN, OLFML3, PCMT1, PDCD6IP, PEG10, PHOSPHO1, PKM, PRELP, RAB3A, SDCBP, SERPINE2, SLC11A2,
SLC12A2, SLC39A12, SLC5A5, SPTAN1, TFRC, TUBB2A, TUBB4B, VCL

Gene set: extracellular membrane-bounded organelle
Organized structure of distinctive morphology and function, bounded by a lipid bilayer membrane and occurring outside the cell. (Gene Ontology, GO_0065010)
Link: http://amigo.geneontology.org/amigo/term/GO:0065010
